Organism: Homo sapiens
Source: Harmonizome dataset TISSUES Text-mining Tissue Protein Expression Evidence Scores
Set type: tissue
Association: protein-tissue associations from automated text-mining of biomedical literature
Measurement: association by text-mining

Genes (2238):
BGLAP, CS, INS, PTH, ALPP, ALPL, ALPG, IGF1, MSLNL, FBXO32, NOTCH1, ACAN, MSTN, DNAH8, BMP2, MYBPC1, ASPSCR1, PFKM, CRP, TNFRSF11B, MMP13, ACP3, MB, COMP, UCP3,
PDE8B, CALCA, DMD, CAPN15, MGAM, MMP3, MYOG, LAX1, AKT1, MYOD1, SOST, PYGB, PYGL, PYGM, LEP, HK1, BMP7, ALB, EIF4EBP1, IL6, RUNX2, IL1B, IRS1, SOD2, INSR,
TNF, BAG2, MYH6, ADAMTS5, HADH, COL2A1, SPP1, MTOR, TTN, FCF1, COL1A1, GNE, CTSK, YIPF1, RPS6KB1, ACHE, RPS6, CST7, ATIC, ATP2A1, MDH2, TNFSF11, F2, ZFPM1, MDH1,
CAT, LPL, TGFB1, PPARG, AMIGO2, PTHLH, FGF2, DYSF, TAC1, CSN1S1, ADAMTS4, VDR, COL1A2, F8, PIK3C2A, SMUG1, PTGS2, HBA2, MMP1, KIN, BMP2K, HK2, IGFBP3, VEGFA, BCHE,
SOX9, SP7, HYLS1, GPX1, LRP5, NF1, CD34, PPARGC1A, ADAMTS3, UCP2, GPX4, GPX5, TIMP1, CD68, SP9, SLC16A4, IL1RN, COL6A4P1, MMP2, CASQ1, BCS1L, NOS3, MMP9, SLC16A3, ESR1,
SHBG, BAG1, MED12, MYF6, PKLR, TRIM47, TBC1D4, CAPN3, ASPN, PKM, MLX, GOT2, TSPO, PAX7, GDF5, CKM, MCM8, SRMS, HBA1, EIF4G1, CA3, SRCIN1, TBC1D1, PTN, PRG4,
FOXO1, LCTL, TFAM, DCN, RYR1, ACE, TRIM63, TSKU, TPM1, GAPDH, RDH11, AK1, HSPA4, CASP3, ACRV1, EIF4E, BGN, TES, MYH2, CASQ2, PRRC2A, EEF2, CAMP, FMOD, ACVR1,
NGF, HHAT, SLC7A11, POMC, UCP1, COL10A1, FN1, FGFR3, TNFRSF1B, SERPINC1, GAA, HADHA, CACNA1S, MYF5, IHH, BMP4, KNG1, ALAD, IL1A, GH1, GOT1, TNNT2, PCNA, ATP2A2, ACACB,
AR, MYH1, TSPAN7, UBE2K, F3, FOS, COX4I1, UTRN, GLB1, SGCA, CD36, EXT1, IBSP, MYL1, ANKLE1, PRSS21, CTSB, DKK1, F10, CFL1, NMT1, MATN3, FGF23, HGD, NFATC1,
CARD16, MYL2, LARS1, JUN, CILP, NR3C1, COL9A1, CMC1, PPARA, OGDH, CD4, NEB, LDHA, LMNA, FABP3, BMP3, LRCH1, SIRT1, SIK1, PGRMC1, IGFBP5, RING1, MYH4, CTSD, SHOX,
WT1, CCL2, SPARC, CD44, MYRF, BCKDHA, LIPE, ZC3H12D, SLC27A1, TF, TRPV1, NOVA2, ESR2, SERPINA2, BDNF, COL9A2, NTF3, IGFBP1, ETV3, FOXO3, CRYAB, PVALB, COL5A1, TNC, MPO,
IAPP, A1BG, NPY, NDUFS4, GCG, PMP22, ARL2BP, ACTG1, QDPR, ENO3, UBE2H, ACTB, GUSB, ANO5, MYL12A, AMPD1, CPN1, F9, DDR2, MUL1, TP53, ANKLE2, F5, HIF1A, NDUFB8,
SCARB2, CCN2, CTRL, FLT1, G6PD, CA10, CNOT8, EDA, TGFB3, HSPA1A, FST, CTSS, FRZB, NALF2, IRS2, FTH1, PABPN1, EIF2B5, PNMA2, LEPR, CTSC, SLC2A1, IDH2, FGF1, PFN2,
FGF7, SLC2A4, RALA, NOG, DDIT4, SCARB1, FTL, GHR, PTBP2, JMJD6, AKT2, RCAN1, ACKR1, MGP, DNTT, NCOA1, LDHB, KRT86, GPR22, NUTM1, DAO, NPS, CTSL, COL9A3, CNTF,
MRPL49, OR4F29, GSR, RPTOR, BNIP3, ITGA2, TGFB2, AKR1B1, DLL1, PLG, PLN, KMT2A, DAG1, EWSR1, ADAM12, FLNA, FUS, FHL1, EPO, CLEC3B, IL10, TTR, DCD, CD79A, NCAM1,
NFAT5, SETD1A, XG, DVL1, BAX, MAP1LC3B, TNFRSF11A, PITX1, NRF1, VWF, MPIG6B, PLA2G1B, MON1A, CALM1, CAV3, GREM2, KDR, DNM2, CXCL12, CAPN2, NGDN, FSTL3, ADIPOR1, CXCL8, RPS6KA1,
RETN, HOXD11, PER1, COG5, PDXK, NDUFS7, CALM3, SLC25A29, CALM2, MUSK, MYH7, B2M, PROS1, TIMP2, PTPN1, LGI4, ENO2, CHKB, PHB2, LMBR1, HSPG2, UST, MMP8, SOCS3, MRAP,
MATN1, COL6A1, AP2A2, FRMD6, STK11, SELENON, GAP43, SST, CACNA1F, MYEF2, THY1, MMD, XPNPEP1, CA2, GJB6, CCDC34, SLN, CLEC10A, CLEC3A, ATP12A, ATP4A, SLC25A32, FGFR2, GDNF, OSTN,
PLAT, ATP2C1, MAPK14, NMS, VCAN, HAS1, TLR4, CHRDL1, ADGRV1, PPT1, PHEX, FKRP, TACR1, CREB3L2, CAST, CLEC2B, CKMT2, JAML, DLX5, PTH1R, DUS4L, DPT, CHAT, SGO1, ADRB2,
MARK3, IGFBP2, BMP5, NELL1, TBX4, SHH, DMRTA1, GPR83, GC, BECN1, FUT2, ARHGDIA, PTGER4, MEF2C, NOCT, TPM2, PLIN5, PCYT1A, SYP, CSRP3, SLC16A1, ASRGL1, ARAP2, LOX, MSX2,
ATF3, USP19, MMP14, EIF2S1, F7, HPR, MFN2, SOX6, RYR3, FKBP1A, SLC51A, IL17A, HLA-DMA, FBN2, CASR, SPTA1, CKB, FBXW2, PAPSS2, CYP4V2, WRNIP1, POSTN, LCA10, IGF2, FGD1,
CHRFAM7A, EPB41L1, LYZ, BEST3, TNNT3, S100G, NAT10, GLUL, HFE, TNFRSF1A, ALK, BMP6, GSK3B, FIS1, NR4A3, MEPE, TNNT1, HAND2, NAA60, DECR1, RNASEH2A, SETD2, GGA1, HMOX1, GDF6,
NAA20, CXCL1, KAT2B, PLIN1, NAA40, CD163, SCN4A, STAT3, SULT2A1, ICAM1, ACKR5, CAPNS1, NTF4, MAEA, ADA, RUNX1T1, ATG12, TPI1, SLC25A4, CORT, PAPPA, SRY, HMGB1, ACVR2B, ANKH,
CALCR, ADIPOR2, ELANE, IGHMBP2, SP6, GDF10, ULK1, LUM, CFD, ANKRD2, MDM2, HOXD12, CYGB, ANGPT1, IGLV3-9, LDHC, MTM1, ADO, GAN, ELOVL6, SGCG, BMP1, TRIM37, GPANK1, ZNF410,
PTBP1, ACTA1, LATS2, HTRA1, PIN1, MYH13, IARS1, TOE1, PLAU, VCP, CHRDL2, MYOT, NOS1, HMGA2, KNTC1, COL3A1, LATS1, FGF21, CHRNA4, GAST, UBR5, CYP27B1, SEMA4B, HSP90AA1, GABARAPL1,
IDS, SPG7, OPRM1, GDF2, AGAP2, EDN1, IGLV2-8, NME8, BCO1, HGS, LDHAL6A, PPARGC1B, SIX2, CASP8, USP28, CD59, OR1J1, PGK1, BMPR1A, SOX5, HOXD13, FGFR1, PER2, DDIT4L, WIPF2,
CSF2, LIPG, WNT3A, ARPP21, MED18, PRSS50, PRKAG3, GPI, CASP9, AHSG, GFAP, CHI3L1, HP, CLEC2A, REN, AGER, APOE, TIMM10B, PTGS1, DEGS1, TBCA, PNPLA2, RPS19, GHRL, PTGES,
ARHGEF16, FGF6, TM4SF18, MTR, ABCC2, ZNF384, FABP4, THBS1, CRAT, OMD, AMY2A, SHF, FBL, BIN2, EP300, MLYCD, KNL1, MVB12B, KITLG, PRKAB1, EPHA4, HSD11B2, ADM, CALD1, STRADA,
IGF1R, APOBEC2, SERPINE1, MT1A, APPL1, HIP1, MSX1, ALLC, FAS, LAMA2, HSPB7, TIMP3, MYL3, ATF4, FCGR1A, TRIM43, MFF, WTIP, GLS2, HSPD1, LCORL, SPAST, PPARD, CNMD, FAM3C,
FBLL1, S100A9, EFNA5, MYL6B, PTPRC, MPZ, WFIKKN2, NOS2, CABIN1, SERPINH1, APOB, MAPT, SELE, ITGAM, MMP11, AFP, SACS, MFN1, FNDC5, BBS2, ANXA5, APC2, CYREN, NT5E, LST1,
NAMPT, THRB, SIX1, MAG, CCN1, SLC17A5, SUGP1, TRPV4, SMAD2, GSTA1, CYCS, CREM, PHOSPHO1, DPP7, TUBA1A, ENPP4, SH3BP5, COL11A1, NPPA, ADRB1, IKBKB, NCBP1, SNX10, FGF4, SEMA3A,
CREB3L1, HAS2, GSTA3, CCND1, MATK, GPRASP3, CDKN1C, GSTA4, GSTA2, DES, ATP2A3, SERPINF2, EVC, ALOX5, FAM151B, MIS18A, GGA2, OSCAR, NAAA, OSM, NFKBIA, EDNRA, FXYD1, DCPS, SCN10A,
ALDOA, GNAS, RXRA, GGT1, ENPP1, OGN, FICD, NDUFB6, HOXC10, SIX4, EPAS1, USP2, AXIN2, UBA52, GPR15, SLC25A44, MEF2A, CILP2, SMAD7, ATG7, VCAM1, PLIN2, PRKAR1A, TRPC4AP, RXFP2,
CP, MAPK3, GHRH, TH, MSH4, NGFR, MCAT, CKMT1A, FBXO42, GJA1, CREBBP, FAT1, TFRC, TERF2, SGCD, FASN, SCD, FLNB, PRKCD, MMP7, ASAH2, NEDD4, KLK1, GLI3, EEF1A1,
GRHL1, KHDRBS3, MAPK8, PTCH1, EXT2, WDFY2, HAPLN1, OXCT1, FAM120A, SAA1, HOXC11, PF4, S100A8, GYG1, MRI1, GOLGA7, WNT16, TNNI1, PDGFB, MYOM2, MUSTN1, TSC2, RPAIN, PROM1, HSPA8,
BPNT2, B3GAT1, EMD, UBR1, DAND5, CHAD, IGFBP6, TGM1, ADAMTS14, BOC, IGFBP4, NPPC, ANGPT2, MCF2L, PRAMEF20, LARGE1, TIPIN, GNRH1, NRP1, SQSTM1, BMPR1B, SMN2, MYLK2, PIK3CB, TNXB,
LSS, SCAF8, ACO2, COL11A2, HSF4, HLA-C, AP1M2, SMN1, SOCS2, IL2, PDPN, HRC, STX8, TCTN3, CLCN1, ADSS2, CTNNA2, NOL3, WNT1, IL18, SKI, VCL, MIA3, PPP3CA, WNT10B,
IGLV5-48, AMD1, NDUFA9, LSR, HOXA13, AP2M1, THBS2, CKMT1B, GALNS, KLHL27, DNER, DEPTOR, CANT1, PARP1, PRSS3, MYLK, PLIN4, MRTFB, FBXO22, IMMT, SLC67A1, UBE2E2, ST8SIA2, MBP, SPCS3,
SALL4, ASPH, SPSB1, SRR, CSF1R, FZD2, IFT80, CST3, SNRPD1, MEFV, PSMA7, DNM1L, SRXN1, CXCR4, SLC27A4, TGM4, FGF8, BMPR2, LRP6, SLC34A3, MEGF6, UROC1, HPX, TEAD1, PTS,
OGA, RTP3, TNNI2, CTPS1, CKAP2, TRUB1, ZNF28, PNPLA6, EFNB2, CD5, SPATA21, KLK3, IL15, TDP1, MEF2D, ATP11A, LDB3, BCAP29, PISD, CCN4, TIPARP, CALB1, LPA, ADAMTS1, COL11A2P1,
TRPV5, TNFSF13B, CEBPZ, IGHA1, LCK, TBX15, SCN3A, TAP1, JAK2, HYAL2, HSD11B1, ERBB2, DSC3, CBS, VIL1, HEBP1, PIDD1, CCN6, TP73, MTHFR, PRL, TARS1, FRG1, PPBP, TRDN,
NDUFS2, GAL, SLC38A2, HSPB3, SHD, PIK3CG, CTSA, PDP2, MIF, FBN1, PRKN, HOXD10, PRELP, SMAD3, TRPV6, LDHAL6B, GRIN2B, RBPJ, MAVS, MID2, RCN3, IGLL5, IFT122, TRPC7, MMP28,
CDAN1, SGCB, BTG3, DNAJC16, IL6R, CREB1, PIGY, AMPD3, PPRC1, IDH3G, EFS, CAV1, MIS18BP1, GATA4, MTDH, NFE2L1, GPR31, OR10K1, MYBPC2, ACTN2, IL4, CCR2, ECEL1, RFXANK, KRT77,
LY86, CNBP, LDLR, HSF1, ZDHHC17, DUX4L6, FOXO4, THUMPD1, ANOS1, CD99, SERPINA5, GET4, HBP1, PSMD4, SLIT2, TRH, VIPR1, BAG6, SCN8A, CTSH, SYPL2, MYH3, EGR2, IVL, SOD3,
CD19, SEBOX, LTA4H, RTN2, PLA2G2D, IDH3A, AIFM1, EIF4ENIF1, SIX3, CISD1, SHOX2, RAB3D, ADCY2, EEF1A1P6, TNRC6A, HINT1, BHLHE40, TP63, PHPT1, PGAM2, C1S, LIPC, SLC2A11, APP, UQCC1,
GCM2, BMP8B, ADAMTS16, TRAF6, G6PC1, TFPI, SUPT20H, LBR, PPAN, ATG5, FBP1, PHF20, EVC2, HOXA11, MLLT1, IDH3B, OSR2, NMU, ZFTA, GGT2P, MAGEE1, CANX, MRRF, NES, BSG,
SRL, MRPL58, CLDN11, FAHD1, CACNA1B, PLIN3, SDF4, LRRC41, DACT3, VDAC1, NEFH, VIP, ADRB3, MTMR4, BCL2, NHS, CNTFR, TNXA, SMAD6, SRC, TFE3, TBXT, GOLGB1, PNOC, CSRP1,
FGFR4, SRF, NRBP2, VKORC1, CTNNB1, SPIC, INTS5, HEY1, LOXL2, SERPINB6, CHST14, DNAJB6, COX5A, IGLV6-57, UQCRB, MAU2, RUVBL2, POMT2, SLC29A3, DNAJC22, KDELR1, NAA11, SUPT4H1, CDC16, ADAM22,
CAB39L, ZNF484, DLX6, POMT1, PRX, MTMR2, NFYB, ZNF469, SLC36A2, FGD4, HAP1, PCDH18, KAT6B, ENAH, PRDM5, PSMA6, CYP4F22, FZD6, LY6D, KRT34, SH3TC2, KIF7, FBXO40, UBE3B, POU3F1,
CHD1L, SRPK1, NIPSNAP2, SBF2, POLR1A, KRT9, CDY2A, TPSB2, KRT6B, NFAM1, PTPN2, DNAJC15, SSRP1, TCF15, KRT31, TFB2M, MAS1, ADAR, RDH13, BTD, RPGRIP1L, PROX2, CDY1B, HOXC13, CHM,
ARID1B, PDK4, TGM6, PTPN9, BTNL2, DERL1, ZCCHC7, CARNS1, TWIST1, PRKAB2, GLYAT, TMEM132D, CRIP1, PFKL, HOXD8, KRT84, CLTRN, ARIH2, ACOT2, GDAP1, KRT16, ATP6V0C, LMO4, LOXL1, SLC2A12,
FIG4, DKK4, KCNK6, RCN1, RNF11, FKTN, PSME1, UQCRC1, ISM2, AP4S1, ACAP3, PRODH, TNNC2, RNF25, VPS37A, PAX6, ALDH1A2, SMARCD2, PARK7, ALKBH1, CYP26B1, THAP1, TUFM, AP5Z1, SNRNP27,
RIT2, SESN3, PKNOX1, HMGN1, TPSAB1, WDR20, SNCG, EFNB1, LIX1, DCLRE1C, PDHX, URB2, RNF112, COX15, NUAK2, SERPINA3, AP4M1, MIR133B, MKNK1, NME3, NME4, MRPS21, SNAP25, RRAD, AP4B1,
AFF3, EVI5, IRX5, CLCN4, CIDEB, FGGY, DDX21, INHBC, AMBP, KRT75, CARS1, A4GALT, IFI30, RPP21, PLLP, TGFBR1, SDHA, AGPAT2, MYL9, DUX4L8, KCTD15, ZBTB7A, COX6C, MFRP, KCNJ11,
JMJD1C, HSCB, TGM5, COX11, TEAD2, PXMP4, PIAS2, TSFM, NR2F6, ANO7L1, ACVR1C, SELENOS, BEAN1, CKLF, DOK7, KRT6A, RNF34, SMS, FAF2, TNS1, COL17A1, MNS1, TOP3A, OLFM4, COX4I2,
CDC5L, ATP1B2, PI16, XIRP2, DDHD2, CDC20, GYS1, DSPP, DPF2, HSD17B4, DDHD1, HSPB1, SIVA1, SETX, P2RX3, MIIP, PPIG, CLIC2, MYOZ1, TRPS1, WASHC5, ERG, MBD3L2, LRP12, FRG2,
YWHAB, HIP1R, PTK2, XIRP1, SHB, IRX1, PARVA, TBPL1, APLP1, TBXAS1, NAA10, INMT, PFKP, FNDC3A, LEMD3, CHIA, SOX18, DYNLL1, CBLIF, LAMA3, DPM1, BLOC1S6, ME1, KRT81, ARHGAP15,
KCNIP3, CRNN, PGM2L1, ADH5, ALOX15B, VASP, HNRNPU, SCO2, CTXN1, SCAND1, PAPOLB, ARFGEF1, H6PD, NAA50, ADK, ME3, KARS1, LGI1, SPDEF, SMPD1, TLL2, CDON, ARNT, FOXRED1, BMAL1,
AIRE, GSN, SAMD8, CASK, ACTC1, MTX1, GNPDA2, CBY1, HM13, WIZ, WRN, MLNR, EPHA3, HDAC8, SPAG8, ACADVL, DYNC1I1, SIGLEC15, MIR107, LPIN1, CHMP2A, PCSK2, FRG2B, ARSB, RRAGB,
NOTCH2NLA, DBT, NOTCH2, TAC4, SLITRK1, ISM1, REPS2, TFB1M, SMOC1, MLC1, TAS1R1, SEM1, S100A10, RHEB, PALS1, GCOM1, IFITM5, FECH, BAG5, NR1I2, MYH8, TMEM18, SLC2A5, SULF1, UBE2V2,
THTPA, REG3G, NVL, GPR176, AMER1, HSPA12B, ZNF675, BACE2, VAPA, OPN4, C9, TNMD, LMNB1, TCEA1, TBX5, COL16A1, H2AC20, L1CAM, H2AC18, H2AC19, YME1L1, GPAA1, PGAM1, RCE1, VSX2,
TRPC5, PCSK6, BCAT2, COQ9, BPGM, PAFAH1B1, SEMA4A, TIMP4, CARD17P, MT4, COX6A1, SMC1A, CHUK, RHOA, SRPRA, TKT, NEFL, PPP1R12A, COL6A2, GML, PTGES2, TST, COLQ, LXN, TPRG1L,
RAB35, NNMT, EEF2K, SLC3A1, AKAP8L, ELF3, SNRPA, NCBP3, PFAS, MTCH2, SESN1, DMRT2, EFNA2, SLFN12, UNC45A, INTS11, CTSF, HSD17B1, MIR181C, CSN3, TCHH, PTPN7, DMRT3, PTCH2, RIN3,
DACH2, ATP5F1A, TPR, GLRA2, SRP72, FABP9, TSPAN2, ETFDH, TESMIN, REEP1, APOLD1, SPART, NAT9, ACSM2A, HOXA9, BDH1, GIPC2, DUSP6, DEFB4A, SCGB1D1, CLU, COL6A3, PLXNA2, PAX5, MBD1,
ACP5, RPL8, SIRT3, NIPA1, ST7, CYP2U1, HAT1, NR1D2, RAD23A, SH2B1, ITGA6, EYA3, CCL8, THEM4, VIT, MYBPH, LAMC2, SAG, PERP, GLG1, NEBL, PSMB4, ZP2, CPT2, LEO1,
ASCC3, IRX6, CA6, ME2, VARS1, TYRL, FLAD1, PPP3R1, RARB, METTL13, TRIB1, MAZ, SREBF1, TLL1, ABCA4, NETO2, RPS9, LAMB2, KCTD12, PPM1B, VEZF1, KIT, SCARF1, UBP1, NOTO,
SORBS3, SMC3, NIPBL, KIF5A, SF1, SLC22A5, ANXA2, IRX3, SPTBN2, SPPL3, ERC1, HOMER2, MYOCD, PGM2, DUSP3, PAX1, CHERP, RAD23B, FAIM2, AURKAIP1, IQGAP1, LIPM, LEPROTL1, ING3, TCTN1,
CRTAP, PLCH2, TCTN2, DNPH1, DPYSL5, NT5C2, PAPPA2, SELENOM, ACTN1, PURB, TMC6, DYNC2H1, POLL, UFL1, NKX6-2, NEK1, EDNRB, ZNF407, TBL1X, TXLNB, ATL1, NDUFAF1, TNNC1, LCMT2, SEC23IP,
ANO1, TCF7L1, RABGGTA, ACOT1, KIF1A, MRC2, GJC2, FA2H, RRAGC, CNTN6, S100A12, RAD21, RNF216, SNX19, IGLV3-10, GLO1, POLK, SPX, HERC2, TMEFF2, DTX1, SNAP23, SNRNP40, MUC1, CAV2,
ACOT7, F2RL3, ALX4, CYS1, LGALS3, GAMT, DSG4, CHRM4, FKBP4, NPY2R, PLEKHG5, APOA4, TBL1Y, BCL9, TFG, ERCC6, KRT14, DEFB105B, RBM20, ROBO3, TAF15, ADGRL4, MKI67, USP20, ALPK3,
PPCS, AARS1, RACK1, NRIP1, CAPN1, PSG5, KLK8, CYTL1, CTSG, ACP6, C1orf174, RBFOX2, ILF3, BIN3, BSCL2, COPS3, TBXA2R, COL7A1, APOL3, FGF18, FABP6, EBF4, REXO2, INPP5K, ZNF71,
GTF3A, PPP1R1A, DOT1L, SCRT1, PCNT, RELN, NR1D1, SLC12A4, PPM1K, BSX, OLR1, TWF1, SERPINB8, H4C3, H4C2, H4C1, H4C6, H4C5, H4C4, H4C12, H4C11, H4C9, H4C8, H4C15, H4C14,
H4C13, H4C16, CACNG4, EXTL3, DNAJB4, ACTN4, CXXC5, KIF17, PAX9, KRTAP1-3, CSPG5, ZNF467, SF3B3, PLOD2, ID2, H2AC14, H2AC7, H2AC12, H2AJ, CACNB1, STIM1, KCNJ12, MACROH2A2, LONP1, KRTAP1-1,
TLK2, H2AC17, H2AB1, H2AB2, H2AZ2, AK2, POLI, H2AC11, KCNJ13, SPHK1, BRI3BP, NLRP3, CNRIP1, NCOA2, UBL5, ENTPD2, H2AC8, H2AC4, MRC1, ALG12, PPP2R5B, CSGALNACT2, ANKRD37, C1QTNF1, ZNF461,
BTK, S100A11, TMEM259, EPB41, PPFIBP2, DBH, SHKBP1, PRRX1, KCNC4, CMYA5, TGFBR2, C1orf167, CTXN2, SMTNL1, NRM, P2RX1, ZFYVE1, EYA1, WNT7A, MACROH2A1, CATSPER4, USP1, SPTLC2, BBOX1, SMAD5,
PRTN3, CACTIN, VEGFB, P2RX2, GREM1, TTPA, EPHB1, LAMP1, CCL7, SEPHS2, CRELD2, RABGAP1, WDR35, GIPC1, HPS6, LITAF, RGMB, SLC10A2, MBTPS1, ESM1, LEPROT, MOCS2, ZPR1, NUDT21, ELL,
RHOQ, CAND2, RECQL4, SLC17A7, CAMK2G, ZNF85, KCNQ4, RRS1, FZD1, TBK1, RBKS, IGLV1-47, RARRES2, SNCB, PAH, CYP11B1, B4GALNT3, HSPA9, TDG, RXFP1, A2M, C1D, SATB2, CHRM1, TUB,
SLC17A6, ADAM10, TBX2, KCNN4, PSMD13, KRT5, FYB1, NDRG1, ACP2, OR10T2, OR6B2, WARS1, SCGB2A1, SERPINB3, CLCA4, SERTAD3, PPIF, ATP10A, UBE2D4, IL4I1, IDUA, EED, SPTB, LY96, ADAMTS17,
NCOR2, RCC2, PAXBP1, CDK4, MAPDA, PSMA2, BAMBI, NPEPPS, SLC13A4, CEBPD, CHRD, FSCN3, SCX, CAMK2B, KCNRG, MARS2, PIRT, GP2, PDGFD, PLEK2, PKD1P6, ATG4B, TCF4, STING1, CES1P1,
CCL4, NME2, ADAMTS2, RHO, OGT, PGP, MT1H, MYPN, PFDN5, SRI, FSCN2, RALB, PTPRJ, CLDN18, POLDIP3, AKT3, PARG, DEAF1, RNGTT, DGAT2, DPY30, SSBP3, ENDOG, SYTL5, ADAMTSL2,
CD109, DPYSL2, KRT10, PRKX, SRRM1, PGM5, UBE2E1, CLCA2, MKNK2, SENP3, UBE2T, NCR3, HDAC4, SRCAP, CFAP74, MYL4, NHERF2, GPNMB, PGD, FCER1A, EHMT1, CLCN7, TXNRD2, UBE2G1, CD82,
RPS6KA5, STS, PCDH20, TNK1, OPLAH, PRTG, PSAP, FLNC, RALGAPA1, NUDT9, SATB1, C1QA, DENR, MARCHF8, WDR1, MVD, KRT1, SMAD4, NDUFAB1, APOL2, TCF12, MANF, CXCL3, NKRF, CHRND,
ART5, TET2, ATP6V0A2, ACVR2A, P4HTM, SLC16A7, EPHB2, TPP2, NPB, MT1F, PSMC3, PTER, OSTC, CYP1A2, XYLT1, IFITM2, ATP1A2, ZFHX3, SNTB2, UBE2E3, TNS3, ACADL, HAL, USP33, GGH,
WSB1, COX5B, AGRN, THOP1, CHRNB1, LIG3, PSG3, EMP1, NCS1, ELAVL1, KPNA3, DSEL, S100P, WNT10A, DFFB, SESN2, CCL3, CERS5, SNTB1, RGMA, TSKS, CAP1, MTBP, NCF1, ADAM17,
ATP13A1, FZD5, PDLIM3, ELOVL2, C3orf18, CSH1, GLI2, TYMP, GAD2, RAMP1, PTGFRN, SLMAP, ATF7, PGC, AHR, MALL, SLC9A6, ABCB4, STYX, ENC1, CAPZB, LOXL3, MPL, PART1, GNA12,
ANKRD11, AK3, ODF1, DEFB1, TPTE, TUBB2B, HOXA1, PRNP, PER3, PSG2, LCOR, CR1, NCDN, AQP4, GLA, DBI, MAF, LRSAM1, TGFBR3, CAPRIN2, NAALADL1, TACR2, ZDHHC23, PGF, AMELY,
SCG5, SUPT6H, AMBN, CD7, MTX3, LDB1, TMOD3, CSH2, PLCL1, DLD, ATP5MC3, GSTK1, GSAP, NOX4, SBDS, CCL20, GRN, FTMT, HPGDS, ACP1, CRYM, HPS3, SCUBE3, ACAA2, PSME2,
NOB1, FSHR, ALAS1, CCL3L1, IL1R1, APOA1, ELF2, AMELX, FAM131C, ARPP19, SLC5A11, TALDO1, ABHD16A, GJA4, BCAN, VDAC3, GUCY2C, SARS1, APEX2, HOXC4, SELP, ROCK1P1, NPR1, ROM1, SLC34A2,
FXN, NSD2, CLCA1, HDC, SLC7A5, OIT3, S100A4, ITGA7, PNKP, PDC, BLK, JPT1, FBXO17, ADCY6, FBP2, CERS1, HEXA, GPC2, EIF3K, DIABLO, MICA, EIF2B1, DDB1, MAP1S, PDIA6,
TBX3, DRG2, AGO2, MSTO1, SSBP1, NAV2, TXNL4B, KRT3, PSG1, ATAD3C, PLEKHG4, ENOX2, CGA

Gene list: leg
A limb of an animal used especially for supporting the body and for walking. (BRENDA Tissue and Enzyme Source Ontology, BTO_0000721)
